Disease: neurodevelopmental disorder with microcephaly, ataxia, and seizures
Species: Mus musculus
Database: Alliance of Genome Resources disease annotations
Description: An autosomal recessive intellectual developmental disorder characterized by global developmental delay and early-onset seizures that has material basis in homozygous or compound heterozygous mutation in the SARS1 gene on chromosome 1p13.
Identifier: DOID:0070754
Synonyms: NEDMAS; SARS1-related condition; SARS1-related disorders
Parent terms: is a autosomal recessive intellectual developmental disorder; is a microcephaly
Evidence codes: IEA electronic annotation

Associated genes (1):
- Sars1 (seryl-tRNA synthetase 1): implicated via orthology, IEA based on SARS1 (Hsa)
